VPS29 (Homo sapiens): relations recorded in MSigDB transcription factor motif sets

VPS29 has its expression controlled by GATA3; PCBP1; SP1.